Organism: Saccharomyces cerevisiae S288C
Source: Alliance of Genome Resources disease annotations
Evidence codes: IEA electronic annotation

Associated genes (1):
- HTS1 (histidine--tRNA ligase): implicated via orthology, IEA based on HARS2 (Hsa)

Disease: Perrault syndrome 2
A Perrault syndrome that is characterized by sensorineural deafness in both males and females that has material basis in compound heterozygous mutation in the HARS2 gene on chromosome 5q31.
Identifier: DOID:0061117
Synonyms: PRLTS2
Parent terms: is a Perrault syndrome
